Infantile epileptic spasms syndrome
Homo sapiens, Orphanet rare diseases and associated genes

Identifier: ORPHA:697160
Parent terms: is a Neonatal/infantile-onset epilepsy syndrome

Associated genes (13):
- ARX (aristaless related homeobox): disease-causing germline mutation(s), PMID:20506206 PMID:22787626
- CDKL5 (cyclin dependent kinase like 5): disease-causing germline mutation(s), PMID:18564362 PMID:22196487 PMID:22787626
- CNPY3 (canopy FGF signaling regulator 3): disease-causing germline mutation(s), PMID:29394991
- GRIN2B (glutamate ionotropic receptor NMDA type subunit 2B): disease-causing germline mutation(s) (gain of function), PMID:24272827
- GUF1 (GTP binding elongation factor GUF1): disease-causing germline mutation(s), PMID:26486472
- NTRK2 (neurotrophic receptor tyrosine kinase 2): disease-causing germline mutation(s), PMID:29100083
- PHACTR1 (phosphatase and actin regulator 1): disease-causing germline mutation(s), PMID:30256902
- PIGA (phosphatidylinositol glycan anchor biosynthesis class A): disease-causing germline mutation(s), PMID:24357517
- PLCB1 (phospholipase C beta 1): disease-causing germline mutation(s), PMID:20833646 PMID:22196487
- SCN2A (sodium voltage-gated channel alpha subunit 2): disease-causing germline mutation(s), PMID:23935176
- SIK1 (salt inducible kinase 1): disease-causing germline mutation(s), PMID:25839329
- SPTAN1 (spectrin alpha, non-erythrocytic 1): disease-causing germline mutation(s), PMID:22196487 PMID:18065176
- WDR45 (WD repeat domain 45): disease-causing germline mutation(s), PMID:27030146
